obesity disorder
Homo sapiens, GenCC gene-disease validity submissions

Identifier: MONDO:0011122

Genes (2):
- HTR2C (5-hydroxytryptamine receptor 2C): strong (autosomal dominant, PanelApp Australia) PMID:36536256
- PAPSS1 (3'-phosphoadenosine 5'-phosphosulfate synthase 1): moderate (autosomal recessive, LiferaOmics) PMID:37644014
